Gene list: outer SZ in frontal polar cortex
Species: Homo sapiens
Database: Harmonizome dataset Allen Brain Atlas Prenatal Human Brain Tissue Gene Expression Profiles
Set type: tissue
Association: gene-tissue associations by differential expression of gene across tissues
Measurement: gene expression by microarray

High expression (642):
CASQ1, STK17A, PREX2, TKTL1, NFIC, TMEM217, NUTF2, RPN2, HGF, LOC131055, ADH4, TRIP13, HNRNPA0, USP30, RTF2, BUB3, LINC01521, KCNE1, CAPZB, FOXRED1, NUBP1, C6orf89, HMCES, NEUROG1, AKIRIN2,
NXN, XRCC6P5, AKAIN1, SCN4A, RLBP1, HOPX, SLC25A5P1, CCNF, CHRAC1, BPHL, FOLH1, SCAMP2, SPHK1, OR8I2, LINC01312, CARHSP1, WDR20, SSR3, POLR2C, OR1J4, SGCB, DUSP14, SGF29, LOC100132831, LOC81691,
RNASEH2A, PPP1R17, FAM120AOS, LOC729313, MAPRE1, NEIL3, TNIP2, RHOJ, INO80C, BCL7C, PHB1, EPHB6, C7orf33, EIF3IP1, PIH1D1, CHRDL1, CCL19, ALKBH2, MYH8, CBFA2T2, SLC31A1, AURKB, RAB5C, LOC342541, ABCD3,
EIF3I, CD82, MRPL58, TACO1, KRT16, GAREM2, BCL2L14, LMAN2, UNC45B, FKBP8, MALT1, LOC439933, NIT1, MYH9, SLCO1C1, STAMBP, PRPF4, TINF2, IDH2, SNRPCP2, ZNF620, PRR11, HNRNPCL1, NELFCD, HP1BP3,
TMED4, TRAF2, GTF2IP1, VSX1, EML3, SCRN2, SPMIP4, HERPUD2, SLC22A12, FBXL12, NOSIP, GLB1, ROM1, MACROH2A1, ITPRIPL1, ESD, EIF3G, ARHGEF19, PRC1, TOE1, NUSAP1, ZNF816, NIP7, NASP, SNAPIN,
LOC729088, GRAP, PRDX1, FOLH1B, NAA50, SYNGR1, ITPRID1, CTBP2P4, FHDC1, DTYMK, GAS1, RNASEH2C, CD151, UBE2S, KIAA1755, FAM74A4, SPTBN5, AEN, RASGEF1B, CDCA3, LRRC57, ARSD, NSMCE1, ZNF426, HMGB3P6,
CENPL, MINDY1, MGC70870, EIF3K, MOXD1, MXI1, KNSTRN, ZNF763, MNX1, ANTXR2, HIRIP3, SPATA22, NFKB2, LOC401127, SACK1D, CDCA5, SLC25A5, EFNB1, SDR39U1, KIF7, ELP5, LEMD1, HES6, NME6, TFDP2,
DCT, NOTCH3, THOC6, TRAIP, LINC01551, CSTF2T, CYREN, FHOD3, VRK3, E2F1, DDX39A, CCND2, GNAI2, CNNM3, CENPV, DCAF7, SNX1, WRAP73, JMJD4, CD177, SORBS2, MKNK1, AIRIM, FMO4, UXT,
HPDL, HS3ST1, SNX17, RNF114, CENPM, RAB42, H6PD, CRB2, MIR646HG, ERCC1, TXN2, BORCS8, FKBPL, KIF4A, EVA1C, AURKA, HSD17B10, MUL1, LYPD6, CLP1, NRG1, CD276, RAB12, ZNF577, CD59,
CD72, SHMT2, MSH5, IL11RA, SAMM50, SNRPB, PPIF, C17orf107, RPP25L, CEACAM20, KIF22, MTG1, LOC286359, NHLH1, UNC5D, DCP1B, HSPA6, LOC400099, TYW1B, CPSF3, OR7C2, SCNM1, CDCA8, NONO, UBTD2,
HGD, BROX, PPIB, PIMREG, RAD51, DHODH, CDC20, KIFC1, GPS2, PALMD, RPS13, TMEM238, TRPV4, POLD1, CSF2RA, GINS2, TBL2, NELFE, NRM, CDON, MAPKAPK3, LOXL4, UPP2, CERK, STON1-GTF2A1L,
SNRPD2P1, MCM8, FBXO5, CREB3L4, GRAMD1B, HKDC1, ORMDL2, BCL9L, KIF2C, RRM2, ALYREF, TMEM256, RPL32P3, NFATC3, INPP5B, IVD, CCER2, LOC729859, COMMD4, FADD, NUDT17, PRELID3B, IMPA2, LINC02915, ADSL,
SLC27A1, H2AC17, PDE6B, CCDC167, PDZD11, KCTD6, HMGB3P30, ABCG1, RPL13AP17, MYCL, RNF135, C18orf15, UBE2CP4, LZTS2, KRT8P41, CASP6, DDAH2, AKAP8, COG2, POLR2D, TXNDC12, COX7B2, TEX35, PIGH, SNRPC,
CPB1, PNN, PLIN2, WDR5, H1-2, ACTN1, LOC389842, LOC440292, TK1, MRPL23, TADA2A, MYBL2, CPNE1, PDE9A, LOC727803, PIK3C2A, PLK1, LRR1, RPL21P44, CLCA1, USP39, AP3M1, PLCD1, LYAR, MVB12A,
LSM2, MAGOH, IGFBPL1, POC1A, CCDC159, BIRC5, HAUS7, NRP1, PRIM1, MRPL53, LMNB1, TCIM, TNFRSF9, ARHGEF39, EXO1, PTTG2, GSTZ1, HNRNPK, SNRNP40, RPS20, LY6G6D, RGL2, BGLAP, CSTF2, ROBO2,
KPTN, DHTKD1, ANGPTL1, LRGUK, LYN, SHKBP1, STK36, PMF1, PLAC9, MDK, SELENBP1, CLMP, LRRC10B, GTSE1, HDAC8, DSN1, LOC441454, WDFY2, SMARCD1, MRPL24, CSTF1, MNAT1, KLF3, DNPEP, LOC389895,
RFC2, TYSND1, LOC401242, FUS, HMGB3P1, PRPF38A, UBE2C, ITGB3BP, CEP55, XRCC6, RPL29, THAP7, SNRPA, PTTG3P, WIPF3, SHBG, CST7, COA4, OR1D5, PCDH12, NUDT1, ZBTB37, ANKHD1, CCDC17, C6orf62,
MRPL54, NEUROG2, BANP, IDNK, CFLAR, HDAC1, CCNB1, PEA15, ASF1B, TTBK2, MOG, TDP1, MTFR2, TBL3, RBPJP6, MEPCE, FLJ16124, LOC389765, TXLNA, OSER1, CDKN2C, PDGFC, OR2A9P, H3C2, NT5C,
SPATA1, ETHE1, ZFAND3, RCL1, RAD54L, CDC45, ZFPL1, KCNJ10, DDX39B, RACK1, PPP2R1B, HAUS8, GUCY1B2, DAND5, CALCOCO1, TTI1, LIF, GSTM5, PCBP2, FPGS, RPL30, CENPH, BCL2L11, EIF3F, ACSBG1,
ESCO2, C16orf86, DNAJB1, FBN2, SOAT1, C2orf68, ARRB1, FOXM1, H2BC15, EOMES, E2F2, H2AC4, KHNYN, PKN3, SNF8, POTEE, NCAPD3, ABCD4, YBEY, KPNA2, GPN1, HSD17B8, SLC35B2, SPC25, CLMB,
NOTCH2NLA, ABHD16A, C1orf35, CTBP2P5, MED11, HFE, PPP2R3B, CDCA4, HROB, ING4, RAD23A, PPIAP26, LOC148709, PTTG1, DTL, URB2, AMER2, INSM1, SPAG5, SPANXN3, CDKN3, ELOA, STK17B, UCKL1, TACC3,
PHF19, PRMT1, PDX1, IQGAP3, RGS21, NEUROD4, H2AC7, APEX2, MYT1, HNRNPA1L2, CBR3, HMGB3P27, PCIF1, BMPR1A, SGO1, VSIG10, DAPK2, ERMAP, SEPHS1P4, RHPN1-AS1, BRD9, METTL3, NUMA1, ZNF571, DMRTA2,
KIF19, CENPA, TPX2, PTRHD1, EZR, HMGB3P22, PHB2, SETD7, HACL2, STGC3, BACC1, GRIN2C, UBE2I, RCC2, AK4, MUTYH, GPC6, LINC00526, OTOS, TROAP, SELPLG, POLR3C, UBE2NL, PARVG, ZNF691,
FAM53B, CORO1C, RBP3, EME1, ADCY7, AIDA, KRT8P45, CYP7A1, MKS1, APH1B, JPX, ISCA2, CLDN8, SPC24, FNTB, FGFR1, EEF1DP3, ATP1A1-AS1, FANCD2, PPIH, DCPS, GABPB1, ROR1, HMGCL, CYB5R1,
SNCAIP, SEC63, RARRES2, PRKX, MCM5, LMNB2, GALM, PFKFB3, ANG, RCOR3, HADH, H2AC13, SERINC2, DDX11L2, HNRNPAB, RPL18AP3, RPS11, ABHD6, GNPDA1, LINC01530, ASCL1, CCS, RANBP1, ZNF572, DVL2,
SOX3, NEK3, LINC00479, WDR18, RPL29P2, H3C8, PTX3, TTF2, TTLL3, CCDC22, CZIB, CRYL1, NDC80, KIF20A, INVS, CPNE3, RPL21

Low expression (490):
COPS4, MAGI1, GOLGA1, RABEP1, FAM13B, NCOA7, GFM2, PPCS, CYP21A2, AP2A1, IQCE, TNRC6C, NEBL, HPGD, FBXL4, PKNOX2, FAM133A, LETM1, GUCA1B, ABCA5, REV3L, CBX3P2, FBXO15, LGALS14, FGF14,
FRAS1, PPP3R1, TNNC2, PRORSD1P, KRT18P55, ZDHHC11, BMS1P12, GPRASP2, DCAF17, PTEN, PERP, CHORDC1, ARHGEF33, B3GNT9, JAKMIP3, ATR, SDS, ACSM1, DAAM1, ASH1L, STPG1, MBOAT7, FRAT1, CERT1, KLHL36,
KCNT2, SLC25A5-AS1, CYB561, ZBTB4, IL11, PIK3R5, GOLGA6C, SCN9A, KIAA0232, GJC2, ARMH1, BTBD8, FAM13C, KSR1, LYRM2, SH3BGR, TSPOAP1, LGALSL, RGMB, SMARCA1, ARB2A, LOC400553, GLT8D2, MTMR4, IL13RA2,
NR2F1, YBX2, FAM174B, HSPH1, REPS2, WWP1, SCAMP1-AS1, AQP11, WDR44, CCDC85A, TAX1BP1, DEMA1, GCLC, NUPR2, DNAJC25, LINC03042, SIPA1L3, CXCL5, UBE2E2, GPLD1, SRSF8, ZGLP1, IFIT5, ZC3H12B, ZNF185,
PLCB2, ATXN1, SIRT5, LYRM7, AKAP11, DPP10, BAIAP2L2, HLA-DRB4, CHST8, C2CD4C, PLA2G4C, KCNB1, TMEM259, TMEM200A, MYADM, SLC5A12, MAGIX, LOC100286946, KLC3, NR2F1-AS1, KCNQ1OT1, SRSF12, LMBRD2, MRTFB, AMD1,
PTPN3, LOC375196, KLF8, OPRK1, TRUB1, KCNJ16, TSC22D3, EXOC8, LGR4, AP4S1, OSGIN2, LRRC37A3, LOC100288911, TAFA4, ZNF765, LOC441052, C10orf95, IL1RAP, REEP1, ZNF271P, CDK14, CEP170B, BLTP1, EDEM3, SAXO2,
PRRT2, SPATA4, FREM2, TMEM53, LOC646548, DEFA5, DNAJC30, SLC22A4, UPRT, ANKRD40, RAB3IP, PAX8, SLC9A6, CXCL6, PRR16, RTN4, NTRK2, CTXN1, OLA1, NAXD, ACSL3, RAB6D, SPIRE2, B4GALT6, USP15,
ANKRD65, HCN4, FAM219B, HRH3, CYRIB, PPP1R26, PPIL6, RALGPS2, FLJ13744, PNPLA8, NLK, SNX10, IL27RA, CCDC30, NANOS1, SLC2A13, SLC22A15, ACTN2, OLFM3, FUCA1, DIRAS3, CRLF1, GRIK2, RIMS4, ICA1,
MDH1, ADAM8, PPP3CA, RADIL, NDUFA5, SERPINB9, FRMPD3, IQCH, CSK, REP15, PRKAA2, DYNLT2B, CSMD3, TPK1, TLE2, LGI2, NECTIN1, TMOD2, KCNK4, RSPH4A, NWD2, OSTM1, ANKRA2, SPAG1, DVL1,
FBXL18, ARHGAP27P1, PALM2AKAP2, STAT4, ARHGEF12, CACNA1C, TAOK3, SLC45A1, KCNC4, KLHL13, LINC00205, DDHD2, LGALS7B, MICALL2, MAPK13, SOCS3, WDR17, LINC01140, ZNF471, TUSC3, DPY19L2P3, TPD52, NFE2L3, CNTNAP5, ARHGEF17,
CACYBP, HLA-DRB3, VAT1, CHD5, SMIM13, SCFD1, UBR3, ECEL1, HSF4, STC1, HLA-DRB1, OXCT1, CHADL, TMEM64, HEATR4, NKAPL, ANKEF1, PCSK5, ENPP5, PEBP1, CFD, ODF2L, LMBR1, HCG18, ACOT4,
CCDC148, ARL6IP5, NAP1L2, TAF13, RNF175, EFR3A, DCLK1, FLJ40288, TDRD7, SPON1, TMEM170B, UBL3, TRAF3, SLC3A1, CLTC, LOC728392, LINC01278, FAM185A, SRPK2, ST3GAL5, FERRY3, HSPC081, TTTY13, ATP13A3, KIF3B,
NR2F2-AS1, ADORA1, MAP9, KRT28, LOC100294362, PHLPP2, RAB14, CCDC88A, AGBL5, FAM169A, ZFYVE28, TRIM64EP, NANOS2, PRPH2, TSPAN19, PRKAR2B, FOXD4, ACP7, PRKCE, SHANK1, FBXO25, ACBD3, PITPNM2, S100P, LOC100131289,
FCHSD2, ENTREP3, ARL6, HERC2P2, TTC23L, N4BP3, NGB, ZNF652, TMEM117, KRT86, GRM1, HECW2, SLC6A11, RAB27B, PHLDA2, IGFL2, COX18, PRSS3, MIA3, CDC37L1, MARCHF3, C12orf76, LRRC75A, HMGCLL1, NFE2L3P2,
DGKE, DYNC2H1, ARL3, USP6NL, EIF3J, ZNF774, SMIM10L2B, PDS5B, B3GALT6, NAP1L3, HTR7P1, TMEM268, PEX5L, HEATR3, PPFIBP1, COXFA4, CLDN15, MAGEL2, UNC80, TMEM102, NME7, PLXNA1, TM9SF2, TMEM74B, NECAB1,
B3GALNT1, AFG1L, PCOLCE2, OR2L13, ACTRT3, MTMR9, CADPS, WNT4, GCHFR, CFAP92, TNFAIP2, PLCH2, WWOX, PPM1H, MESP1, ZNF541, NORAD, LOC644189, RASAL1, RPS6KL1, CTXN2, CAMTA1, SPRYD7, DRC11, NCEH1,
CHMP2B, HPF1, TRIM62, GPRASP1, KCNMA1, TEX2, LIAT1, AGAP1, ATP5IF1, CACNG7, LOC155060, SCN3B, GBA3, OLFM1, CFAP53, SERINC1, GPR153, NANP, BBS7, MAGEE1, GNPTAB, ABITRAM, AGTPBP1, ZDHHC3, USP32P2,
MARCHF11, CDC50A, NAV3, VAPA, LOC729680, MARCHF9, SLC16A2, TRPC4, SMKR1, AMBRA1, OR8H2, DDC, CENPBD2P, RASGRP2, OCA2, WNK3, SLITRK3, KLHDC1, RAP1GAP, AKAP6, MAMLD1, HS3ST5, NDFIP2, RGS4, ARHGEF4,
TXN, IQSEC3, GYPE, CCDC181, CIDEB, ERO1A, OPRL1, PGP, PLA2G12A, CDS1, CYP4Z1, SLC25A14, SLC22A3, SLC25A51P1, RYR2, RFPL1, ARPC2, CAND2, EHBP1L1, PFKFB2, MMAB, SPIN3, IQCK, WHR1, NIPSNAP3B,
CNTNAP1, GABRG1, SPAG4, DZANK1, PRR29, LCTL, CELF4, HSPB9, MID2, CCDC85B, LOC642852, NEBL-AS1, ATP2A2, PDE4A, LINGO2
